Organism: Homo sapiens
Source: Rat Genome Database disease ontology annotations
Evidence codes: EXP inferred from experiment; IAGP association of genotype and phenotype

Genes annotated directly (3):
- KAT6B (lysine acetyltransferase 6B): EXP from CTD; IAGP from ClinVar; IAGP from OMIM; 10 more
- SMARCA2 (SWI/SNF related BAF chromatin remodeling complex subunit ATPase 2): IAGP from ClinVar PMID:32694869
- UBE3B (ubiquitin protein ligase E3B): IAGP from ClinVar PMID:25741868

Disease: Ohdo syndrome, SBBYS variant
A Ohdo syndrome that is characterized by blepharophimosis, ptosis and intellectual disability and that has material basis in heterozygous mutation in the KAT6B gene on chromosome 10q22.
Identifier: DOID:0060290
Synonyms: blepharophimosis and mental retardation syndrome, Say-Barber-Biesecker-Young-Simpson type; blepharophimosis-intellectual deficit syndrome, Say-Barber-Biesecker-Young-Simpson type; blepharophimosis - intellectual disability syndrome; blepharophimosis-intellectual disability syndrome, SBBYS type; mental retardation-unusual facies-hypothyroidism; Ohdo Syndrome, Say-Barber-Biesecker Variant
Parent terms: is a congenital hypothyroidism; is a Ohdo syndrome; is a Facies; is a Joint Instability
